calcium-dependent protein serine/threonine phosphatase regulator activity
Candida dubliniensis CD36, Gene Ontology annotations

Binds to and modulates of the activity of the enzyme calcium-dependent protein serine/threonine phosphatase.

Identifier: GO:0008597
Parent terms: is a protein phosphatase regulator activity
Aspect: molecular function
Evidence codes: IEA electronic annotation

Genes annotated directly (1):
- CNB1 (calcineurin regulatory subunit B): enables, IEA
